NUP214 (Homo sapiens): relations recorded in MSigDB transcription factor motif sets

NUP214 has its expression controlled by ATF2; ATF3; CREB1; ELK1; JUN; MAF.